SREBP signaling pathway
Homo sapiens, Harmonizome dataset GO Biological Process Annotations 2025

A series of molecular signals from the endoplasmic reticulum to the nucleus generated as a consequence of decreased levels of one or more sterols (and in some yeast, changes in oxygen levels) and which proceeds through activation of a sterol response element binding transcription factor (SREBP) to result in up-regulation of target gene transcription. (Gene Ontology, GO_0032933)

Link: http://amigo.geneontology.org/amigo/term/GO:0032933
Set type: biological process
Association: gene-biological process associations from curated gene annotations
Measurement: association by literature curation

Genes (8):
ERLIN1, SCAP, INSIG2, ERLIN2, SREBF2, ARHGEF10L, INSIG1, SREBF1
